# protein prenylation (GO:0018342)

Organism: Danio rerio
Source: FishEnrichr library GO Biological Process GeneRIF Predicted zscore
Set type: genes predicted for the term from their co-expression with genes already linked to it

Genes (97):
exoc5, wnt11, jupa, ano1a, slc26a2, cemip2, dvl2, aqp3a, mych, lum, ism1, col1a1b, ntn5, pou5f3, snu13b, mapk14a, tbx16, ybx1, arf1, pappa2, tp63, smarca4a, prmt5, rac1a, etv4,
cxadr, fbl, ippk, cdk9, akap12b, wls, ctnna1, elavl1a, cldnb, rab8a, cavin1b, cdh1, vangl2, fgfr1a, ar, ddx39ab, apela, wnt5b, pard6gb, vrtn, tp53bp2a, krt8, plrg1, osr1, ctcf,
ptgdsb.1, dlx3b, gspt1l, nucleolin, runx2b, snai1a, ncaph, vgll4l, slc43a1a, twist3, vox, creb3l2, amotl2a, yap1, tfap2c, sall4, has2, enpp2, sox11b, myh9a, pak4, ezh2, cd2ap, dtl, plxnb2a.1,
foxq1a, cfl1l, cdt1, uhrf1, tjp3, tnpo2a, ajuba, tbxta, esco2, grhl1, cxcr4a, slc16a1b, grhl3, inppl1a, id1, ror2, ccne1, tmprss4a, tor1, cav1, pip5k1aa, tdgf1
